negative regulation of reactive oxygen species biosynthetic process
Homo sapiens, Harmonizome dataset GO Biological Process Annotations

Any process that stops, prevents or reduces the frequency, rate or extent of reactive oxygen species biosynthetic process. (Gene Ontology, GO_1903427)

Link: http://amigo.geneontology.org/amigo/term/GO:1903427
Set type: biological process
Association: gene-biological process associations from curated gene annotations
Measurement: association by literature curation

Genes (13):
GLA, ACP5, ZC3H12A, IL10, CAV1, TSPO, PTGIS, MPV17L, IL4, SLC18A2, CD34, ATP2B4, TRAP1
